Organism: Homo sapiens
Source: Harmonizome dataset HMDB Metabolites of Enzymes
Set type: metabolite
Association: protein-metabolite associations by manual literature curation
Measurement: association by literature curation

Genes (34):
- MOGAT3 (monoacylglycerol O-acyltransferase 3)
- PNPLA3 (patatin like domain 3, 1-acylglycerol-3-phosphate O-acyltransferase)
- MOGAT2 (monoacylglycerol O-acyltransferase 2)
- PNLIP (pancreatic lipase)
- LPL (lipoprotein lipase)
- PNLIPRP2 (pancreatic lipase related protein 2 (gene/pseudogene))
- APOA4 (apolipoprotein A4)
- CETP (cholesteryl ester transfer protein)
- APOB (apolipoprotein B)
- LIPC (lipase C, hepatic type)
- PNLIPRP1 (pancreatic lipase related protein 1)
- MTTP (microsomal triglyceride transfer protein)
- APOA5 (apolipoprotein A5)
- LIPF (lipase F, gastric type)
- APOC3 (apolipoprotein C3)
- SLC27A1 (solute carrier family 27 member 1)
- CPT1A (carnitine palmitoyltransferase 1A)
- MOGAT1 (monoacylglycerol O-acyltransferase 1)
- DGAT2 (diacylglycerol O-acyltransferase 2)
- CPT1B (carnitine palmitoyltransferase 1B)
- DGAT1 (diacylglycerol O-acyltransferase 1)
- CES1 (carboxylesterase 1)
- APOA1 (apolipoprotein A1)
- CEL (carboxyl ester lipase)
- LIPE (lipase E, hormone sensitive type)
- PNPLA4 (patatin like domain 4, phospholipase and triacylglycerol lipase)
- P4HB (prolyl 4-hydroxylase subunit beta)
- LIPA (lipase A, lysosomal acid type)
- MGLL (monoglyceride lipase)
- LIPG (lipase G, endothelial type)
- CD36 (CD36 molecule (CD36 blood group))
- CPT2 (carnitine palmitoyltransferase 2)
- PLB1 (phospholipase B1)
- APOE (apolipoprotein E)

Gene list: TG(24:1(15Z)/18:3(9Z,12Z,15Z)/20:5(5Z,8Z,11Z,14Z,17Z))
Link: http://www.hmdb.ca/metabolites/HMDB52297
